Relations of Homo sapiens AXL in curated interaction databases, through Pathway Commons

AXL interacts with ABL2 (BioGRID) [PMID 18346204]; ACBD3 (IntAct/BioGRID) [PMID 35384245]; ACVR1 (BioGRID) [PMID 33961781]; ADAM10 (HPRD) [PMID 16227584]; ADAM7 (BioGRID) [PMID 33961781]; AFG3L2 (IntAct/BioGRID) [PMID 35384245]; AGO2 (IntAct) [PMID 27117758]; AHCTF1 (IntAct/BioGRID) [PMID 35384245]; AHCYL2 (IntAct/BioGRID) [PMID 35384245]; AHNAK (BioGRID) [PMID 35022314]; AIMP1 (IntAct/BioGRID) [PMID 35384245]; AKAP12 (BioGRID) [PMID 35022314]; ALDH3A2 (BioGRID) [PMID 35022314]; AMHR2 (BioGRID) [PMID 33961781]; AMY1A (IntAct/BioGRID) [PMID 32707033]; AMY1B (IntAct/BioGRID) [PMID 32707033]; AMY1C (IntAct/BioGRID) [PMID 32707033]; ANXA13 (BioGRID) [PMID 35022314]; AP3S1 (IntAct/BioGRID) [PMID 35384245]; ARF4 (IntAct/BioGRID) [PMID 35384245]; ARF6 (IntAct/BioGRID) [PMID 35384245]; ARHGEF2 (IntAct/BioGRID) [PMID 35384245]; ARL4D (BioGRID) [PMID 33961781]; ARRDC3 (BioGRID) [PMID 29416926]; BAG2 (IntAct/BioGRID) [PMID 31980649].
AXL interacts with BAG6 (IntAct/BioGRID) [PMID 32707033]; BAIAP2 (IntAct/BioGRID) [PMID 35384245]; BASP1 (IntAct/BioGRID) [PMID 35384245]; BAZ1A (IntAct/BioGRID) [PMID 35384245]; BAZ1B (IntAct/BioGRID) [PMID 35384245]; C3orf52 (BioGRID) [PMID 33961781]; CALM1 (BioGRID) [PMID 35384245]; CALM2 (IntAct/BioGRID) [PMID 35384245]; CALM3 (BioGRID) [PMID 35384245]; CALR (IntAct/BioGRID) [PMID 35384245]; CALU (IntAct/BioGRID) [PMID 35384245]; CANX (IntAct/BioGRID) [PMID 32707033, 35384245, 36736316]; CBL (BioGRID/HPRD) [PMID 15958209]; CCDC88A (IntAct/BioGRID) [PMID 35384245]; CD44 (BioGRID) [PMID 35022314]; CDC37 (IntAct/BioGRID) [PMID 31980649, 35384245]; CDCA3 (IntAct/BioGRID) [PMID 35384245]; CFTR (IntAct) [PMID 31324722]; CHTOP (IntAct/BioGRID) [PMID 35384245]; CIAO1 (BioGRID) [PMID 36736316]; CIB2 (BioGRID) [PMID 33961781]; CNP (IntAct/BioGRID) [PMID 35384245]; CNPY2 (IntAct/BioGRID) [PMID 35384245]; COPG2 (BioGRID) [PMID 35022314]; COPS5 (BioGRID) [PMID 36736316].
AXL interacts with CSK (BIND) [PMID 9178760]; CST1 (IntAct/BioGRID) [PMID 32707033]; CST4 (IntAct/BioGRID) [PMID 32707033]; CTTN (BioGRID) [PMID 35022314]; CYP19A1 (BioGRID) [PMID 33961781]; DAP3 (IntAct/BioGRID) [PMID 35384245]; DARS1 (IntAct/BioGRID) [PMID 35384245]; DARS2 (BioGRID) [PMID 36736316]; DDOST (IntAct/BioGRID) [PMID 35384245]; DDX19A (IntAct/BioGRID) [PMID 35384245]; DDX27 (IntAct/BioGRID) [PMID 35384245]; DDX39A (IntAct/BioGRID) [PMID 35384245]; DDX47 (IntAct/BioGRID) [PMID 35384245]; DDX52 (IntAct/BioGRID) [PMID 35384245]; DDX54 (IntAct/BioGRID) [PMID 35384245]; DDX56 (IntAct/BioGRID) [PMID 35384245]; DHCR7 (IntAct/BioGRID) [PMID 35384245]; DHX30 (IntAct/BioGRID) [PMID 35384245]; DHX36 (IntAct/BioGRID) [PMID 35384245]; DIS3 (IntAct/BioGRID) [PMID 35384245]; DLG1 (BioGRID) [PMID 35022314]; DNAJA1 (IntAct/BioGRID) [PMID 31980649]; DNAJA2 (IntAct/BioGRID) [PMID 31980649]; DNAJB1 (IntAct/BioGRID) [PMID 32707033]; DNAJB11 (IntAct/BioGRID) [PMID 35384245].
AXL interacts with DNAJC10 (IntAct/BioGRID) [PMID 35384245]; DNAJC9 (IntAct/BioGRID) [PMID 35384245]; DPM1 (IntAct/BioGRID) [PMID 35384245]; DSG2 (IntAct/BioGRID) [PMID 35384245]; DSP (IntAct/BioGRID) [PMID 31980649]; DYNC1H1 (IntAct/BioGRID) [PMID 35384245]; DYNC1LI1 (IntAct/BioGRID) [PMID 35384245]; EBNA1BP2 (IntAct/BioGRID) [PMID 35384245]; ECPAS (IntAct/BioGRID) [PMID 35384245]; EEF1AKMT3 (BioGRID) [PMID 33961781]; EEF1E1 (IntAct/BioGRID) [PMID 35384245]; EFNB1 (BioGRID) [PMID 33961781]; EFR3A (BioGRID) [PMID 35022314]; EGFR (IntAct/BioGRID) [PMID 25873175, 27775700, 35022314]; EIF2S1 (IntAct/BioGRID) [PMID 35384245]; EIF2S2 (IntAct/BioGRID) [PMID 35384245]; ELAVL1 (BioGRID) [PMID 19322201]; EMD (IntAct/BioGRID) [PMID 35022314, 35384245]; EPB41 (BioGRID) [PMID 35022314]; EPB41L1 (IntAct/BioGRID) [PMID 35384245]; EPB41L2 (BioGRID) [PMID 35022314]; EPB41L5 (BioGRID) [PMID 35022314]; EPHA2 (IntAct/BioGRID) [PMID 35022314, 35384245]; EPPK1 (IntAct/BioGRID) [PMID 35384245]; EPRS1 (IntAct/BioGRID) [PMID 35384245].
AXL interacts with EPS15L1 (BioGRID) [PMID 35022314]; ERBIN (IntAct/BioGRID) [PMID 35022314, 35384245]; ERO1A (IntAct/BioGRID) [PMID 35384245]; ERP29 (IntAct/BioGRID) [PMID 35384245]; ERRFI1 (BioGRID) [PMID 19815557]; ESYT1 (BioGRID) [PMID 35022314]; ESYT2 (BioGRID) [PMID 35022314]; ETF1 (IntAct/BioGRID) [PMID 35384245]; EVA1B (BioGRID) [PMID 33961781]; EXOSC10 (IntAct/BioGRID) [PMID 35384245]; FANCI (IntAct/BioGRID) [PMID 35384245]; FBXO2 (BioGRID) [PMID 33961781]; FBXO25 (BioGRID) [PMID 23940030]; FLNA (BioGRID) [PMID 35022314]; FLOT2 (IntAct/BioGRID) [PMID 35384245]; FLRT1 (BioGRID) [PMID 33961781]; G3BP2 (IntAct/BioGRID) [PMID 31980649]; GAB1 (IntAct/BioGRID) [PMID 35384245]; GANAB (IntAct/BioGRID) [PMID 35384245]; GAS6 (BIND/IntAct/BioGRID/HPRD) [PMID 8621659, 8939948, 14623883, 16362042, 32707033, 36736316]; GCN1 (IntAct/BioGRID) [PMID 35384245]; GNAI3 (BioGRID) [PMID 33961781]; GNL3 (IntAct/BioGRID) [PMID 35384245]; GPRC5B (BioGRID) [PMID 33961781]; GPRIN1 (IntAct/BioGRID) [PMID 35384245].
AXL interacts with GRB2 (BIND/IntAct/BioGRID/HPRD) [PMID 9178760, 12470648, 18346204, 35384245]; GRWD1 (IntAct/BioGRID) [PMID 35384245]; H2BC12L (IntAct/BioGRID) [PMID 30021884]; HADHA (IntAct/BioGRID) [PMID 32707033]; HADHB (IntAct/BioGRID) [PMID 32707033]; HNRNPK (BioGRID) [PMID 35022314]; HSD17B12 (IntAct/BioGRID) [PMID 35384245]; HSP90AA1 (IntAct/BioGRID) [PMID 22939624, 23629654, 31980649]; HSP90AB1 (IntAct/BioGRID) [PMID 22939624, 31980649]; HSP90AB3P (IntAct/BioGRID) [PMID 31980649]; HSP90B1 (IntAct/BioGRID) [PMID 35384245]; HSPA1A (BioGRID) [PMID 23629654, 31980649, 35384245]; HSPA1B (BioGRID) [PMID 23629654, 31980649, 35384245]; HSPA6 (IntAct/BioGRID) [PMID 31980649]; HSPA7 (BioGRID) [PMID 23629654, 31980649, 35384245]; HSPA8 (IntAct/BioGRID) [PMID 31980649]; HYOU1 (IntAct/BioGRID) [PMID 35384245]; IARS1 (IntAct/BioGRID) [PMID 35384245]; ICOSLG (BioGRID) [PMID 33961781]; IGDCC4 (BioGRID) [PMID 33961781]; IGF2BP3 (IntAct/BioGRID) [PMID 31980649]; IL15RA (HPRD) [PMID 16308569]; IL2RG (HPRD) [PMID 16308569]; ILVBL (IntAct/BioGRID) [PMID 35384245]; IMMT (IntAct/BioGRID) [PMID 32707033].
AXL interacts with INSRR (IntAct/BioGRID) [PMID 33961781, 35384245]; IPO4 (IntAct/BioGRID) [PMID 35384245]; IPO5 (IntAct/BioGRID) [PMID 35384245]; IPO9 (IntAct/BioGRID) [PMID 35384245]; IRF3 (BioGRID) [PMID 33961781]; ITGA2 (BioGRID) [PMID 35022314]; ITGB1 (BioGRID) [PMID 35022314]; JUP (IntAct/BioGRID) [PMID 35384245]; KANK2 (BioGRID) [PMID 35022314]; KARS1 (IntAct/BioGRID) [PMID 35384245]; KCNC3 (BioGRID) [PMID 33961781]; KCNE3 (BioGRID) [PMID 33961781]; KCNE4 (BioGRID) [PMID 33961781]; KCNG4 (BioGRID) [PMID 33961781]; KIDINS220 (IntAct/BioGRID) [PMID 35384245]; KRI1 (IntAct/BioGRID) [PMID 35384245]; LCK (BIND/BioGRID/HPRD) [PMID 9178760]; LGALS3BP (IntAct/BioGRID) [PMID 35384245]; LLGL1 (BioGRID) [PMID 35022314]; LMAN1 (IntAct/BioGRID) [PMID 35384245]; LPAR1 (BioGRID) [PMID 33961781]; LRPAP1 (IntAct/BioGRID) [PMID 35384245]; LRRC40 (IntAct/BioGRID) [PMID 35384245]; MACROH2A1 (IntAct/BioGRID) [PMID 35384245]; MANF (IntAct/BioGRID) [PMID 35384245].
AXL interacts with MAP3K10 (IntAct/BioGRID) [PMID 32707033]; MARCKS (IntAct/BioGRID) [PMID 35384245]; MDN1 (IntAct/BioGRID) [PMID 35384245]; MERTK (IntAct/BioGRID) [PMID 35384245]; MESD (IntAct/BioGRID) [PMID 35384245]; MIA3 (IntAct/BioGRID) [PMID 35384245]; MRPL10 (IntAct/BioGRID) [PMID 35384245]; MRPL17 (IntAct/BioGRID) [PMID 31980649]; MRPS14 (IntAct/BioGRID) [PMID 31980649]; MRPS22 (IntAct/BioGRID) [PMID 35384245]; MRPS25 (IntAct/BioGRID) [PMID 35384245]; MRPS31 (IntAct/BioGRID) [PMID 31980649, 35384245]; MRPS34 (IntAct/BioGRID) [PMID 31980649]; MRPS5 (IntAct/BioGRID) [PMID 35384245]; MRPS7 (IntAct/BioGRID) [PMID 31980649]; MRPS9 (IntAct/BioGRID) [PMID 35384245]; MRTO4 (IntAct/BioGRID) [PMID 35384245]; MTDH (BioGRID) [PMID 22199357]; MYH14 (IntAct/BioGRID) [PMID 35384245]; MYH2 (IntAct/BioGRID) [PMID 32707033]; NAMPT (IntAct/BioGRID) [PMID 35384245]; NAT10 (IntAct/BioGRID) [PMID 35384245]; NCAPD3 (IntAct/BioGRID) [PMID 35384245]; NCAPH (IntAct/BioGRID) [PMID 35384245]; NCK2 (BIND) [PMID 12470648].
AXL interacts with NDUFA4 (IntAct/BioGRID) [PMID 35384245]; NHERF1 (IntAct/BioGRID) [PMID 35384245]; NR3C1 (BioGRID) [PMID 31182584]; NSA2 (IntAct/BioGRID) [PMID 35384245]; NSUN2 (IntAct/BioGRID) [PMID 35384245]; NUCB2 (IntAct/BioGRID) [PMID 35384245]; NUDCD1 (IntAct) [PMID 29021621]; NUMB (BioGRID) [PMID 35022314]; NUP155 (IntAct/BioGRID) [PMID 35384245]; NUP188 (IntAct/BioGRID) [PMID 35384245]; NUP205 (IntAct/BioGRID) [PMID 35384245]; NUP93 (IntAct/BioGRID) [PMID 35384245]; NXF1 (IntAct/BioGRID) [PMID 35384245]; OAT (BioGRID) [PMID 36736316]; OCLN (BioGRID) [PMID 35022314]; OPALIN (BioGRID) [PMID 33961781]; P4HA1 (IntAct/BioGRID) [PMID 35384245]; P4HB (IntAct/BioGRID) [PMID 35384245]; PABPC1 (IntAct/BioGRID) [PMID 31980649]; PABPC3 (IntAct/BioGRID) [PMID 31980649]; PABPC4 (IntAct/BioGRID) [PMID 31980649]; PAFAH1B1 (IntAct/BioGRID) [PMID 35384245]; PCBP1 (IntAct/BioGRID) [PMID 31980649]; PCBP2 (IntAct/BioGRID) [PMID 31980649]; PCDHB3 (BioGRID) [PMID 33961781].
AXL interacts with PCID2 (IntAct/BioGRID) [PMID 35384245]; PDIA3 (IntAct/BioGRID) [PMID 35384245]; PDIA4 (IntAct/BioGRID) [PMID 35384245]; PFKL (IntAct/BioGRID) [PMID 35384245]; PFKM (IntAct/BioGRID) [PMID 35384245]; PGRMC2 (BioGRID) [PMID 35022314]; PHF6 (IntAct/BioGRID) [PMID 35384245]; PIGH (BioGRID) [PMID 33961781]; PIK3R1 (BIND/IntAct/BioGRID) [PMID 9178760, 12470648, 18346204, 35384245]; PIK3R2 (BIND/IntAct/BioGRID/HPRD) [PMID 9178760, 12470648, 35384245]; PIK3R3 (BIND/HPRD) [PMID 12470648]; PLCG1 (BIND/IntAct/HPRD) [PMID 9178760]; PLD3 (IntAct/BioGRID) [PMID 35384245]; PLEKHA1 (IntAct/BioGRID) [PMID 35384245]; PPAN (IntAct/BioGRID) [PMID 35384245]; PPIA (IntAct/BioGRID) [PMID 31980649]; PPP6C (BioGRID) [PMID 36736316]; PRDX4 (IntAct/BioGRID) [PMID 35384245]; PRH1 (IntAct) [PMID 32707033]; PRH2 (IntAct) [PMID 32707033]; PRKCSH (IntAct/BioGRID) [PMID 35384245]; PRKD3 (BioGRID) [PMID 35384245]; PRKDC (IntAct/BioGRID) [PMID 35384245]; PTPN11 (IntAct/BioGRID/HPRD) [PMID 15507525, 35384245]; PUM3 (IntAct/BioGRID) [PMID 35384245].
AXL interacts with PWP1 (IntAct/BioGRID) [PMID 35384245]; PYGB (IntAct/BioGRID) [PMID 35384245]; QARS1 (IntAct/BioGRID) [PMID 35384245]; RAB1C (IntAct) [PMID 35384245]; RAD18 (BioGRID) [PMID 27377895]; RAD21 (IntAct/BioGRID) [PMID 35384245]; RAMP3 (BioGRID) [PMID 33961781]; RANBP9 (BIND/BioGRID/HPRD) [PMID 12470648, 15964779]; RARS1 (IntAct/BioGRID) [PMID 35384245]; RBM14 (IntAct/BioGRID) [PMID 35384245]; RBM15 (IntAct/BioGRID) [PMID 35384245]; RBM28 (IntAct/BioGRID) [PMID 35384245]; RCN1 (IntAct/BioGRID) [PMID 35384245]; RELT (BioGRID) [PMID 33961781]; RHOQ (BioGRID) [PMID 31871319]; RNF4 (BioGRID) [PMID 29180619]; RPAP1 (BioGRID) [PMID 31980649]; RPF2 (IntAct/BioGRID) [PMID 35384245]; RPL39 (IntAct/BioGRID) [PMID 31980649]; RPL39P5 (IntAct) [PMID 31980649]; RPL7L1 (IntAct/BioGRID) [PMID 35384245]; RPLP1 (IntAct/BioGRID) [PMID 31980649]; RPN1 (IntAct/BioGRID) [PMID 35384245]; RPN2 (IntAct/BioGRID) [PMID 35384245]; RPS27A (BioGRID) [PMID 35022314].
AXL interacts with RRP12 (IntAct/BioGRID) [PMID 35384245]; RRS1 (IntAct/BioGRID) [PMID 35384245]; RTN4 (BioGRID) [PMID 35022314]; RUVBL1 (BioGRID) [PMID 35022314]; SAR1A (IntAct/BioGRID) [PMID 35384245]; SBDS (IntAct/BioGRID) [PMID 35384245]; SCRIB (BioGRID) [PMID 35022314]; SDF2L1 (IntAct/BioGRID) [PMID 35384245]; SEC23A (IntAct/BioGRID) [PMID 35384245]; SEC61A1 (IntAct/BioGRID) [PMID 35384245]; SEC61B (IntAct/BioGRID) [PMID 31980649]; SEC63 (IntAct/BioGRID) [PMID 35384245]; SEPTIN6 (IntAct/BioGRID) [PMID 35384245]; SEPTIN8 (IntAct/BioGRID) [PMID 35384245]; SERPINH1 (IntAct/BioGRID) [PMID 35384245]; SGTA (BioGRID) [PMID 35543156]; SHC1 (BIND/HPRD) [PMID 8610109]; SHC3 (HPRD) [PMID 8610109]; SHISA3 (BioGRID) [PMID 33961781]; SLC1A1 (BioGRID) [PMID 33961781]; SLC1A5 (BioGRID) [PMID 35022314]; SLC25A1 (IntAct/BioGRID) [PMID 31980649]; SLC25A13 (IntAct/BioGRID) [PMID 35384245]; SLC2A1 (IntAct/BioGRID) [PMID 35384245]; SLC31A1 (BioGRID) [PMID 33961781].
AXL interacts with SLC3A2 (BioGRID) [PMID 35022314]; SLC5A1 (IntAct/BioGRID) [PMID 35384245]; SLC9A5 (BioGRID) [PMID 33961781]; SMARCA5 (IntAct/BioGRID) [PMID 35384245]; SMC1A (IntAct/BioGRID) [PMID 35384245]; SMC2 (IntAct/BioGRID) [PMID 35384245]; SMC3 (IntAct/BioGRID) [PMID 35384245]; SMR3B (IntAct/BioGRID) [PMID 32707033]; SNX1 (BioGRID) [PMID 35022314]; SOCS1 (BIND/BioGRID/HPRD) [PMID 12470648, 29991678]; SPRYD7 (BioGRID) [PMID 33961781]; SRC (IntAct/BioGRID/HPRD) [PMID 9178760, 22327215]; SRPRA (IntAct/BioGRID) [PMID 35384245]; SRPRB (IntAct/BioGRID) [PMID 35384245]; STBD1 (BioGRID) [PMID 35022314]; STUB1 (IntAct/BioGRID) [PMID 23629654, 32707033]; SURF6 (IntAct/BioGRID) [PMID 35384245]; SWAP70 (IntAct/BioGRID) [PMID 35384245]; TEX264 (BioGRID) [PMID 35022314]; TFAM (IntAct/BioGRID) [PMID 35384245]; TGFBR2 (BioGRID) [PMID 33961781]; TGOLN2 (BioGRID) [PMID 35696571]; TICAM2 (BioGRID) [PMID 33961781]; TIMM44 (IntAct/BioGRID) [PMID 35384245]; TJP1 (BioGRID) [PMID 35022314].
AXL interacts with TMEM150A (BioGRID) [PMID 33961781]; TMEM200A (BioGRID) [PMID 33961781]; TMEM204 (BioGRID) [PMID 33961781]; TMEM33 (IntAct/BioGRID) [PMID 35384245]; TMEM9B (BioGRID) [PMID 33961781]; TMPO (BioGRID) [PMID 35022314]; TNK2 (BioGRID) [PMID 19815557]; TNS2 (BIND/BioGRID/HPRD) [PMID 12470648]; TOR1AIP1 (IntAct/BioGRID) [PMID 35022314, 35384245]; TRAP1 (IntAct/BioGRID) [PMID 35384245]; TREML2 (BioGRID) [PMID 33961781]; TRIM67 (BioGRID) [PMID 36215168]; TRIP13 (IntAct/BioGRID) [PMID 35384245]; TRMT10C (IntAct/BioGRID) [PMID 35384245]; TUBG1 (IntAct/BioGRID) [PMID 35384245]; TXNDC5 (IntAct/BioGRID) [PMID 35384245]; TYRO3 (BioGRID) [PMID 15964779]; UBE2N (IntAct/BioGRID) [PMID 35384245]; UBXN6 (BioGRID) [PMID 33961781]; UGGT1 (IntAct/BioGRID) [PMID 35384245]; USP6NL (IntAct/BioGRID) [PMID 35384245]; USP9X (IntAct/BioGRID) [PMID 35384245]; UTRN (BioGRID) [PMID 35022314]; VAPB (BioGRID) [PMID 35022314]; VIRMA (BioGRID) [PMID 29507755].
AXL interacts with WWOX (BioGRID) [PMID 35022314]; WWP1 (BioGRID) [PMID 31340145]; XPOT (IntAct/BioGRID) [PMID 35384245]; YWHAB (BioGRID) [PMID 36736316]; YWHAZ (BioGRID) [PMID 36736316]; ZC3HAV1 (BioGRID) [PMID 35022314]; ZDHHC5 (BioGRID) [PMID 35022314]; ZNF622 (IntAct/BioGRID) [PMID 35384245].